NCIH1792 LUNG
Homo sapiens, Enrichr library Cancer Cell Line Encyclopedia

Set type: genes highly expressed in a cancer cell line relative to other lines
Resource: https://portals.broadinstitute.org/ccle/home

Genes (70):
- AADAC (arylacetamide deacetylase)
- ADAMTS16 (ADAM metallopeptidase with thrombospondin type 1 motif 16)
- AGTR1 (angiotensin II receptor type 1)
- ANGPTL2 (angiopoietin like 2)
- ANKRD29 (ankyrin repeat domain 29)
- ANXA10 (annexin A10)
- ARHGEF25 (Rho guanine nucleotide exchange factor 25)
- ARL9 (ARF like GTPase 9)
- ATF7 (activating transcription factor 7)
- B4GALNT1 (beta-1,4-N-acetyl-galactosaminyltransferase 1)
- BHMT2 (betaine--homocysteine S-methyltransferase 2)
- BRAT1 (BRCA1 associated ATM activator 1)
- CCDC181 (coiled-coil domain containing 181)
- CDK4 (cyclin dependent kinase 4)
- CDKL1 (cyclin dependent kinase like 1)
- CLDN11 (claudin 11)
- CLEC2L (C-type lectin domain family 2 member L)
- CXCL6 (C-X-C motif chemokine ligand 6)
- DCTN2 (dynactin subunit 2)
- DTX3 (deltex E3 ubiquitin ligase 3)
- EDNRA (endothelin receptor type A)
- EIF3B (eukaryotic translation initiation factor 3 subunit B)
- F2RL2 (coagulation factor II thrombin receptor like 2)
- FAM81A (family with sequence similarity 81 member A)
- FOXL1 (forkhead box L1)
- GEMIN6 (gem nuclear organelle associated protein 6)
- GPR143 (G protein-coupled receptor 143)
- HSPB3 (heat shock protein family B (small) member 3)
- HTRA3 (HtrA serine peptidase 3)
- INTS1 (integrator complex subunit 1)
- KCNG3 (potassium voltage-gated channel modifier subfamily G member 3)
- KHDC1L (KH domain containing 1 like)
- KRABD1 (KRAB domain containing 1)
- LAMC3 (laminin subunit gamma 3)
- LOC100288413
- LOC100507642
- LRFN4 (leucine rich repeat and fibronectin type III domain containing 4)
- LVRN (laeverin)
- MAP3K12 (mitogen-activated protein kinase kinase kinase 12)
- MBD6 (methyl-CpG binding domain protein 6)
- METTL1 (methyltransferase 1, tRNA methylguanosine)
- MGC14436
- NDUFV1 (NADH:ubiquinone oxidoreductase core subunit V1)
- NPW (neuropeptide W)
- NRG4 (neuregulin 4)
- OS9 (OS9 endoplasmic reticulum lectin)
- PCBP2 (poly(rC) binding protein 2)
- PCDHA6 (protocadherin alpha 6)
- PF4V1 (platelet factor 4 variant 1)
- PHEX (phosphate regulating endopeptidase X-linked)
- PITRM1 (pitrilysin metallopeptidase 1)
- PSMG3 (proteasome assembly chaperone 3)
- PTGIS (prostaglandin I2 synthase)
- PVT1 (Pvt1 oncogene)
- QRFPR (pyroglutamylated RFamide peptide receptor)
- SEC14L4 (SEC14 like lipid binding 4)
- SLC22A3 (solute carrier family 22 member 3)
- SLC6A6 (solute carrier family 6 member 6)
- SMIM43 (small integral membrane protein 43)
- SMUG1 (single-strand-selective monofunctional uracil-DNA glycosylase 1)
- SOS1 (SOS Ras/Rac guanine nucleotide exchange factor 1)
- SPESP1 (sperm equatorial segment protein 1)
- TARBP2 (TARBP2 subunit of RISC loading complex)
- TNFRSF8 (TNF receptor superfamily member 8)
- TSFM (Ts translation elongation factor, mitochondrial)
- TUBAL3 (tubulin alpha like 3)
- ZFP42 (ZFP42 zinc finger protein)
- ZFP91 (ZFP91 zinc finger protein, atypical E3 ubiquitin ligase)
- ZNF229 (zinc finger protein 229)
- ZNF469 (zinc finger protein 469)
